# Lake Victoria marburgvirus - DRC1999 glycoprotein (gene: GP)

Organism: Homo sapiens
Source: Enrichr library Virus-Host PPI P-HIPSTer 2020
Set type: human proteins that interact, or are predicted to interact, with a virus or viral protein
Resource: http://phipster.org/

Genes (86):
- SIN3A (SIN3 transcription regulator family member A)
- CTNNB1 (catenin beta 1)
- TPM3 (tropomyosin 3)
- PIK3R2 (phosphoinositide-3-kinase regulatory subunit 2)
- YWHAZ (tyrosine 3-monooxygenase/tryptophan 5-monooxygenase activation protein zeta)
- OR51G1 (olfactory receptor family 51 subfamily G member 1)
- TPM4 (tropomyosin 4)
- CDK2 (cyclin dependent kinase 2)
- CUL1 (cullin 1)
- YWHAQ (tyrosine 3-monooxygenase/tryptophan 5-monooxygenase activation protein theta)
- ARHGEF38 (Rho guanine nucleotide exchange factor 38)
- RHOA (ras homolog family member A)
- OR5T1 (olfactory receptor family 5 subfamily T member 1)
- YWHAG (tyrosine 3-monooxygenase/tryptophan 5-monooxygenase activation protein gamma)
- BAG1 (BAG cochaperone 1)
- OR10H3 (olfactory receptor family 10 subfamily H member 3)
- GAS7 (growth arrest specific 7)
- STAT1 (signal transducer and activator of transcription 1)
- BAIAP2 (BAR/IMD domain containing adaptor protein 2)
- ABI1 (abl interactor 1)
- TPM2 (tropomyosin 2)
- PTK2 (protein tyrosine kinase 2)
- APP (amyloid beta precursor protein)
- PSTPIP1 (proline-serine-threonine phosphatase interacting protein 1)
- ARHGAP17 (Rho GTPase activating protein 17)
- STK32A (serine/threonine kinase 32A)
- ESR1 (estrogen receptor 1)
- RAD23B (RAD23 nucleotide excision repair protein B)
- PRC1 (protein regulator of cytokinesis 1)
- RAC1 (Rac family small GTPase 1)
- SUMO2 (small ubiquitin like modifier 2)
- PPP2CB (protein phosphatase 2 catalytic subunit beta)
- ATM (ATM serine/threonine kinase)
- YWHAB (tyrosine 3-monooxygenase/tryptophan 5-monooxygenase activation protein beta)
- HSCB (HscB mitochondrial iron-sulfur cluster cochaperone)
- PPP2CA (protein phosphatase 2 catalytic subunit alpha)
- MPZL3 (myelin protein zero like 3)
- APC (APC regulator of Wnt signaling pathway)
- SPTB (spectrin beta, erythrocytic)
- APOA4 (apolipoprotein A4)
- SPTBN5 (spectrin beta, non-erythrocytic 5)
- ELAVL1 (ELAV like RNA binding protein 1)
- SPTBN1 (spectrin beta, non-erythrocytic 1)
- SRC (SRC proto-oncogene, non-receptor tyrosine kinase)
- MACF1 (microtubule actin crosslinking factor 1)
- BAG3 (BAG cochaperone 3)
- PLEC (plectin)
- OR6S1 (olfactory receptor family 6 subfamily S member 1)
- UBQLN3 (ubiquilin 3)
- YWHAH (tyrosine 3-monooxygenase/tryptophan 5-monooxygenase activation protein eta)
- YWHAE (tyrosine 3-monooxygenase/tryptophan 5-monooxygenase activation protein epsilon)
- CLTC (clathrin heavy chain)
- CD8A (CD8 subunit alpha)
- TPM1 (tropomyosin 1)
- PIK3R3 (phosphoinositide-3-kinase regulatory subunit 3)
- OR4D9 (olfactory receptor family 4 subfamily D member 9)
- UBD (ubiquitin like modifier D)
- PIK3R1 (phosphoinositide-3-kinase regulatory subunit 1)
- FER (FER tyrosine kinase)
- UBC (ubiquitin C)
- CUL4B (cullin 4B)
- GABRB1 (gamma-aminobutyric acid type A receptor subunit beta1)
- IQUB (IQ motif and ubiquitin domain containing)
- CUL3 (cullin 3)
- ARHGEF4 (Rho guanine nucleotide exchange factor 4)
- SFN (stratifin)
- GRB2 (growth factor receptor bound protein 2)
- SPTAN1 (spectrin alpha, non-erythrocytic 1)
- STAT3 (signal transducer and activator of transcription 3)
- HGS (hepatocyte growth factor-regulated tyrosine kinase substrate)
- TLN1 (talin 1)
- STMN4 (stathmin 4)
- VARS1 (valyl-tRNA synthetase 1)
- BIN1 (bridging integrator 1)
- PPP1R2B (PPP1R2 family member B)
- PSMD1 (proteasome 26S subunit, non-ATPase 1)
- HSPA8 (heat shock protein family A (Hsp70) member 8)
- TRIM28 (tripartite motif containing 28)
- BRCA1 (BRCA1 DNA repair associated)
- SPTA1 (spectrin alpha, erythrocytic 1)
- CIBAR2 (CBY1 interacting BAR domain containing 2)
- HSPA5 (heat shock protein family A (Hsp70) member 5)
- RPL23A (ribosomal protein L23a)
- ARHGAP42 (Rho GTPase activating protein 42)
- FCHSD1 (FCH and double SH3 domains 1)
- MSN (moesin)
